Organism: Arabidopsis thaliana
Source: AGRIS AtRegNet

Unconfirmed direct targets, activated, PMID 25265867 (1):
- VND7 (vascular related NAC-domain protein 7)

Transcription factor: BEL1 (AT5G41410)
